# Pinaflavol

Organism: Homo sapiens
Source: DSigDB
Evidence: PubChem bioassay activity

Targets (19):
- EHMT2 (euchromatic histone lysine methyltransferase 2): Potency 28.1838 uM
- MAPT (microtubule associated protein tau): Potency 14.1254 uM
- PSMD14 (proteasome 26S subunit, non-ATPase 14)
- KPNB1 (karyopherin subunit beta 1): Potency 8.1995 uM
- MMP2 (matrix metallopeptidase 2)
- NR2F2 (nuclear receptor subfamily 2 group F member 2)
- HTT (huntingtin): Potency 2.8184 uM
- JAK2 (Janus kinase 2)
- STAT3 (signal transducer and activator of transcription 3): IC50 2.936 uM
- NFE2L2 (NFE2 like bZIP transcription factor 2): Potency 5.8048 uM
- UCHL5 (ubiquitin C-terminal hydrolase L5)
- SNUPN (snurportin 1): Potency 8.1995 uM
- TDP1 (tyrosyl-DNA phosphodiesterase 1): Potency 0.4611 uM; Potency 1.0323 uM
- IL1B (interleukin 1 beta)
- KCNQ1 (potassium voltage-gated channel subfamily Q member 1)
- COPS5 (COP9 signalosome subunit 5)
- SENP1 (SUMO specific peptidase 1)
- APOBEC3F (apolipoprotein B mRNA editing enzyme catalytic subunit 3F): Potency 20.5962 uM; Potency 22.3872 uM; Potency 23.1093 uM
- APOBEC3G (apolipoprotein B mRNA editing enzyme catalytic subunit 3G): Potency 18.3564 uM; Potency 20.5962 uM
